# larval antennal lobe glomerulus 45b

Organism: Drosophila melanogaster
Source: Alliance of Genome Resources curated wild-type expression

Glomerulus 45b is located along the lateral edge of the larval antennal lobe (LAL). It lies immediately dorsal to glomerulus 94b, and lateral to glomerulus 33b/47a. It is innervated by an axon from the larval olfactory receptor neuron Or45b (Masuda-Nakagawa et al., 2009).

Genes expressed here (1):
- Or45b (Odorant receptor 45b): (larval stage, in situ reporter) PMID:19502424

Identifier: FBbt:00100402
Parent terms: is a embryonic/larval antennal lobe glomerulus
